GO term: regulation of smoothened signaling pathway
Species: Sus scrofa
Database: Gene Ontology annotations
Description: Any process that modulates the frequency, rate or extent of smoothened signaling.
Identifier: GO:0008589
Synonyms: regulation of hedgehog signaling pathway; regulation of hh signaling pathway; regulation of smoothened signalling pathway
Parent terms: is a regulation of signal transduction
Regulates: regulates smoothened signaling pathway
Child terms with annotated genes: negative regulation of smoothened signaling pathway (14); positive regulation of smoothened signaling pathway (29)
Aspect: biological process
Evidence codes: IEA electronic annotation

Genes annotated directly: involved in, IEA (6):
FBXL17, GAS1, IFT81, INTU, LOC100154405, RAB23

Further genes annotated to more specific terms (41):
SFRP1, CDK1, ULK3, ARRB2, HHAT, STK36, NCOA2, GLIS2, ULK4, SETD7, DYRK2, MOSMO, SMO, TUBD1, DCDC2, CYP27A1, RAB34, TEDC2, SUFU, TMEM216, DLG5, DRC4, GRK2, SHH, CDON,
CCDC66, HERC4, TEDC1, UCHL5, BTRC, KCTD6, EVC, PTCH2, TULP3, ARRB1, GLI3, VCP, RACK1, SMURF2, TXNDC15, GPR161
